ETV1 (ETS variant transcription factor 1) (part 4 of 4)
Homo sapiens, UniBind robust binding sites

Method: ChIP-seq peaks with a well-placed motif match, within 1000 bases of a transcription start site; from most of the collection's experiments

Genes with a site, most supported first, continued:
AC116036.2, THOC7, MAGI1, SLC25A26, SUCLG2, SUCLG2-DT, ARL6IP5, FRMD4B, MITF, FOXP1, MIR1284, LOC105377155, ENSG00000270562, EIF4E3, AC134508.2, ENSG00000163602, SHQ1, LINC00960, ROBO1, LINC02050, GBE1, CADM2, CGGBP1, ZNF654, LOC128031834,
C3orf38, RNU6-712P, RNU6-488P, PROS1, ARL13B, ARL6, ST3GAL6, ENSG00000239445, LINC00973, COL8A1, TBC1D23, AC129803.1, NIT2, TOMM70, LNP1, TFG, PCNP, ZBTB11, ZBTB11-AS1, CEP97, NXPE3, NFKBIZ, RDUR, LINC01990, CD47,
IFT57, CD96, ATP6V1A, NAA50, AC026341.1, AC092468.1, LOC105374058, ARHGAP31-AS1, TIMMDC1, ENSG00000272662, COX17, GSK3B, GSK3B-DT, HGD, POLQ, EAF2, IQCB1, ILDR1, PARP9, DTX3L, ZNF148, ENSG00000289324, OSBPL11, SLC41A3, SLC41A3-AS1,
LOC105374088, KLF15, SEC61A1, EEFSEC, RAB7A, CFAP92, COPG1, ATP2C1, MRPL3, LOC105374114, UBA5, ACAD11, NPHP3, NPHP3-AS1, NPHP3-ACAD11, CDV3, TOPBP1, ENSG00000291042, SRPRB, AC080128.2, RYK, MSL2, STAG1, STAG1-DT, SLC35G2,
DBR1, NME9, MRAS, ESYT3, BPESC1, COPB2, COPB2-DT, CLSTN2, SLC25A36, PXYLP1, ZBTB38, ENSG00000288585, RNF7, ENSG00000285558, ATP1B3, GK5, PLOD2, ENSG00000279320, ENSG00000240216, TM4SF1, TM4SF1-AS1, COMMD2, RNF13, PFN2, ENSG00000244541,
TSC22D2, SERP1, EIF2A, ERICH6, ERICH6-AS1, AADACP1, RAP2B, AC117394.2, ENSG00000289885, ENSG00000290079, DHX36, MME, PLCH1, GMPS, LEKR1, RNA5SP146, VEPH1, LXN, MFSD1, AC080013.5, SMC4, TRIM59, TRIM59-IFT80, B3GALNT1, SPTSSB,
AC112770.1, TERC, Telomerase-vert, MYNN, GPR160, PHC3, PRKCI, SKIL, LOC102724479, LINC02015, ZMAT3, PIK3CA, PIK3CA-DT, ENSG00000240429, MFN1, GNB4, RPL29P34, MTHFD2P7, ACTL6A, NDUFB5, MRPL47, ENSG00000288698, TTC14, TTC14-DT, DNAJC19,
SOX2-OT, AC084211.1, DCUN1D1, B3GNT5, MCF2L2, YEATS2, EIF2B5, ENSG00000272721, DVL3, AP2M1, VWA5B2, MIR1224, ALG3, EEF1AKMT4, EEF1AKMT4-ECE2, CAMK2N2, PSMD2, EIF4G1, CLCN2, POLR2H, MAGEF1, LOC107986163, VPS8, MAP3K13, IGF2BP2,
RFC4, BCL6-AS1, AC068295.1, TPRG1, ENSG00000234076, IL1RAP, MB21D2, OPA1, EEF1A1P23, LINC02028, LOC102724877, ENSG00000232874, HES1, ENSG00000225742, ENSG00000214145, ENSG00000231770, LSG1, LOC124909475, XXYLT1, ACAP2, APOD, TNK2, ENSG00000224614, ENSG00000289747, ENSG00000260261,
TFRC, PCYT1A, DYNLT2B, TM4SF19-AS1, ENSG00000272741, NAA50P2, FBXO45, WDR53, PIGX, CEP19, PAK2, SENP5, ENSG00000289446, DLG1, DLG1-AS1, AC128709.1, RUBCN, FYTTD1, LRCH3, DRC9, RPL35A, ENSG00000226435, ENSG00000291192, ZNF141, ENSG00000248564,
AC079140.6, PIGG, ZNF721, PCGF3, PCGF3-AS1, CPLX1, TMEM175, GAK, DGKQ, SLC26A1, FGFRL1, SPON2, CTBP1-AS, CTBP1, CTBP1-DT, MAEA, UVSSA, AC147067.1, SLBP, TACC3, TMEM129, NSD2, NELFA, POLN, HAUS3,
ENSG00000290263, MXD4, FAM193A, TNIP2, NOP14, GRK4, HTT, RGS12, ADRA2C, LYAR, ZBTB49, STX18, STX18-AS1, STK32B, WFS1, PPP2R2C, MAN2B2, MRFAP1L2, LINC02482, S100P, ENSG00000279859, BLOC1S4, KIAA0232, TADA2B, CFAP184,
GMPSP1, LINC02517, SLC2A9-AS1, RNA5SP155, ENSG00000289865, HS3ST1, ENSG00000287778, NKX3-2, ENSG00000250634, CPEB2, CPEB2-DT, LAP3, LCORL, DHX15, CCDC149, PI4K2B, SEL1L3, SMIM20, RBPJ, TBC1D19, STIM2, STIM2-AS1, AC110790.1, ARAP2, ARAP2-AS1,
RELL1, TLR6, RFC1, LIAS, RPL9, PDS5A, RBM47, LIMCH1, AC105389.1, BEND4, ATP8A1, ENSG00000260519, GUF1, GNPDA2, COMMD8, LOC107986277, NFXL1, NIPAL1, CNGA1, TXK, TEC, SLAIN2, OCIAD2, DANCR, LOC107986281,
FIP1L1, ENSG00000282278, LNX1, ENSG00000287534, SRD5A3, ENSG00000288695, CLOCK, EXOC1, SRP72, ENSG00000289393, POLR2B, NOA1, CENPC, RUFY3, AC009570.1, MOB1B, MOB1B-AS1, DCK, COX18, CXCL1, CXCL2, ENSG00000289241, MTHFD2L, AC093677.2, BTC,
PARM1, G3BP2, USO1, SDAD1, STBD1, ENSG00000289515, SEPTIN11, ENSG00000289586, CCNG2, CNOT6L, FRAS1, BMP2K, BMP2K-DT, LINC00989, ANTXR2, PRDM8, HNRNPD, ENSG00000272677, HNRNPDL, ENOPH1, TMEM150C, SEC31A, LIN54, HELQ, MRPS18C,
GPAT3, NKX6-1, CDS1, WDFY3, WDFY3-AS2, C4orf36, AFF1, ENSG00000284968, HSD17B11, ENSG00000289034, ABCG2, HERC5, PYURF, PIGY, PIGY-DT, HERC3, FAM13A, TIGD2, GRID2, ENSG00000248511, AC110800.1, PDLIM5, STPG2, RAP1GDS1, ENSG00000214559,
ENSG00000289532, EIF4E, AC019131.1, ENSG00000251437, METAP1, MTTP, TRMT10A, LAMTOR3, PPP3CA, SLC39A8, NFKB1, AF213884.3, MANBA, CISD2, SLC9B1, PPA2, ARHGEF38, ENSG00000250522, GSTCD, INTS12, NPNT, TBCK, AIMP1, CYP2U1, CYP2U1-AS1,
LEF1, LEF1-AS1, OSTC, PLA2G12A, GAR1, GAR1-DT, ENSG00000288913, ELOVL6, AP1AR, ENSG00000260526, TIFA, CAMK2D, UGT8, RNU6-119P, PRSS12, METTL14, METTL14-DT, SEC24D, USP53, ENSG00000178636, ARLN, PDE5A, MAD2L1, ENSG00000250938, CCNA2,
AC053545.1, SPRY1, ENSG00000289869, MFSD8, ABHD18, JADE1, SCLT1, C4orf33, AC093916.1, PABPC4L, NDUFC1, NAA15, RAB33B, RAB33B-AS1, ENSG00000145391, AC112236.2, MGST2, SCOC, ENSG00000196951, ELMOD2, TBC1D9, ENSG00000273472, RNF150, NOAZFP, IL15,
INPP4B, SMARCA5, ENSG00000245112, ANAPC10, ABCE1, ENSG00000285713, OTUD4, SMAD1, C4orf51, ZNF827, LSM6, TMEM184C, ENSG00000251298, PRMT9, RFPL4AP4, ENSG00000250357, DCLK2, LRBA, SH3D19, AC080078.1, FBXW7, MIR4453HG, MIR4453, TMEM154, ARFIP1,
TIGD4, FHDC1, ENSG00000287642, AC093599.1, TRIM2, PLRG1, ENSG00000250910, MAP9, GUCY1A1, GASK1B-AS1, TMEM144, ETFDH, C4orf46, PPID, FNIP2, RAPGEF2, TMA16, LOC100420385, TMEM192, KLHL2, MSMO1, DDX60, DDX60L, PALLD, CBR4,
ENSG00000251445, SH3RF1, CLCN3, HPF1, GALNT7, GALNT7-DT, HPGD, ENSG00000251584, SPATA4, AGA, AC019193.2, WWC2, WWC2-AS2, TRAPPC11, RWDD4, AC107222.2, AC099343.2, ENSG00000271538, CENPU, AC084871.1, ACSL1, ENSG00000286256, MIR4455, SLC25A4, LRP2BP,
ANKRD37, SORBS2, MTNR1A, ENSG00000272297, LINC02434, FRG1, FRG1-DT, ENSG00000248925, PDCD6, PDCD6-AHRR, AHRR, EXOC3, ENSG00000221990, BRD9, TRIP13, LPCAT1, IRX4, IRX4-DT, MED10, ENSG00000287031, TENT4A, MTRR, FASTKD3, LINC02199, MARCHF6,
MARCHF6-DT, DAP, DAP-DT, DNAH5, TRIO, OTULIN, OTULIN-DT, ENSG00000286970, ZNF622, ENSG00000289112, BASP1, BASP1-AS1, LOC646012, ENSG00000248286, TRPC6P9, C5orf22, DROSHA, RNU6-1079P, MTMR12, SUB1, AMACR, ENSG00000289791, C1QTNF3, RAI14, AC025754.1,
TTC23L, TTC23L-AS1, DNAJC21, SKP2, LMBRD2, NUP155, LIFR, LIFR-AS1, MIR3650, RICTOR, ENSG00000289196, PRKAA1, ENSG00000288911, RIMOC1, GHR, ENSG00000251131, ENSG00000177738, ANXA2R, ZBTB35, C5orf34, AC114956.1, PAIP1, PELO, ITGA1, MOCS2,
MOCS2-DT, ARL15, ENSG00000288957, ENSG00000280159, CCNO, CCNO-DT, IL6ST, IL6ST-DT, ENSG00000248727, MAP3K1, SETD9, AC008937.1, MIER3, ENSG00000250961, PDE4D-AS1, ELOVL7, LINC03122, ENSG00000288643, DIMT1, TRIM23, TRAPPC13, SHLD3, NLN, SGTB, ENSG00000269961,
ENSG00000248884, SLC30A5, CENPH, ENSG00000280187, MAP1B, ENSG00000285804, PTCD2, MRPS27, TNPO1, FCHO2, ENSG00000272081, FOXD1, BTF3, ENSG00000272525, ANKRA2, UTP15, ARHGEF28, HEXB, ENC1, ENSG00000271714, FAM169A, ANKRD31, HMGCR, AC008897.2, CERT1,
POLK, POC5, IQGAP2, F2RL1, ENSG00000289924, AGGF1, ENSG00000285000, PDE8B, WDR41, SCAMP1, SCAMP1-AS1, LHFPL2, JMY, HOMER1, TENT2, ZFYVE16, ENSG00000289317, ANKRD34B, MSH3, DHFR, ZCCHC9, CKMT2-AS1, SSBP2, RPS23, COX7C,
RASA1, CCNH, ENSG00000285190, ENSG00000289462, TMEM161B, TMEM161B-DT, LYSMD3, LUCAT1, ARRDC3-AS1, NR2F1, ARB2A, ARB2A-DT, RHOBTB3, AC008840.1, PCSK1, ERAP1, RGMB, RGMB-AS1, CHD1, LOC100289230, FAM174A, FAM174A-DT, GIN1, PPIP5K2, MACIR,
NUDT12, EFNA5, ENSG00000272523, ENSG00000289260, FER, MAN2A1, SLC25A46, EPB41L4A-AS3, APC, SRP19, REEP5, DCP2, KCNN2, AC094104.1, TMED7, TMED7-TICAM2, SEMA6A, SEMA6A-AS2, LOC124900192, TNFAIP8, HSD17B4, SRFBP1, PPIC, ENSG00000249996, PRDM6-AS1,
CEP120, CSNK1G3, ENSG00000288766, LOC105379158, GRAMD2B, ALDH7A1, LMNB1, LMNB1-DT, MARCHF3, C5orf63, ENSG00000279446, AC011416.3, FBN2, ENSG00000249421, HINT1, ENSG00000279370, CDC42SE2, CSF2, LINC02863, SEPTIN8, SHROOM1, GDF9, UQCRQ, AFF4, AFF4-DT,
ENSG00000279691, TCF7, PPP2CA, MIR3661, ENSG00000270177, ENSG00000272772, XTBD1, AC005355.1, DDX46, TXNDC15, PCBD2, ENSG00000279799, PITX1-AS1, MACROH2A1, AC026691.1, ENSG00000275646, ENSG00000277524, SMAD5-AS1, ENSG00000274934, KLHL3, HNRNPA0, FAM13B, ENSG00000246323, CDC25C, KDM3B,
EGR1, ENSG00000280987, MATR3, PAIP2, SPATA24, UBE2D2, NRG2, PURA, ENSG00000254363, ANKHD1, ANKHD1-DT, ANKHD1-EIF4EBP3, EIF4EBP3, SRA1, APBB3, SLC35A4, RPL36P11, TMCO6, IK, NDUFA2, MIR3655, PCDHA13, ENSG00000278901, ENSG00000288892, TAF7,
ENSG00000288095, PCDHGB1, AC005618.3, PCDHGB2, DIAPH1, ENSG00000228737, RELL2, HDAC3, FCHSD1, AC005753.1, AC005753.3, ENSG00000287726, DELE1, RNF14, GNPDA1, ENSG00000280047, ARHGAP26, NR3C1, YIPF5, KCTD16, LARS1, RBM27, RBM27-POU4F3, SH3TC2, MIR584,
SH3TC2-DT, CSNK1A1, SLC26A2, ENSG00000241907, TCOF1, SMIM3, ZNF300, TNIP1, ENSG00000289970, GM2A, G3BP1, LOC100652758, GALNT10, SAP30L, SAP30L-AS1, LARP1, CNOT8, FAXDC2, HAVCR2, MED7, THG1L, LSM11, CLINT1, RNF145, TTC1,
CCNJL, SLU7, MIR3142HG, ATP10B, AC091820.2, WWC1, RARS1, ENSG00000248222, ENSG00000279752, LINC01366, RANBP17, NPM1, FGF18, FBXW11, ENSG00000288799, STK10, UBTD2, ENSG00000290019, ERGIC1, RPL26L1, RPL26L1-AS1, CREBRF, CPEB4, SFXN1, CPLX2,
CLTB, RNF44, GPRIN1, UNC5A, UIMC1, FGFR4, RAB24, PRELID1, LMAN2, PRR7, ENSG00000246334, ENSG00000248996, PDLIM7, DDX41, FAM193B, ENSG00000272459, N4BP3, RMND5B, HNRNPAB, ENSG00000289390, ZFP2, HNRNPH1, CANX, MAML1, MGAT4B,
TBC1D9B, RNF130, RASGEF1C, MAPK9, MAPK9-DT, CNOT6, FLT4, MGAT1, ENSG00000280161, LINC00847, HEIH, TRIM7, AC008443.4, AC008443.9, TRIM52, ENSG00000248275, DUSP22, ENSG00000287265, GMDS, GMDS-DT, WRNIP1, SERPINB1, SERPINB6, LINC01011, NQO2,
NQO2-AS1, ENSG00000271361, ENSG00000288612, TUBB2A, PSMG4, AL445309.1, SLC22A23, FAM50B, PRP4K, AL138831.1, ECI2, ECI2-DT, AL136309.4, CDYL, LYRM4-AS1, AL359643.2, NRN1, F13A1, AL031123.2, RREB1, SSR1, RIOK1, CAGE1, DSP, DSP-AS1,
TXNDC5, SLC35B3, ENSG00000285219, TFAP2A-AS2, TFAP2A, GCNT2, TMEM14C, SMIM13, NEDD9, HIVEP1, SIRT5, NOL7, ENSG00000261071, RANBP9, MCUR1, CD83, DTNBP1, MYLIP, CAP2, FAM8A1, ENSG00000286885, NUP153, ENSG00000272269, TPMT, KDM1B,
DEK, RNF144B, LNC-LBCS, E2F3, ENSG00000289981, CDKAL1, AL512380.2, LOC105374971, DCDC2, ALDH5A1, TDP2, ACOT13, C6orf62, ENSG00000288851, LINC02828, RIPOR2, AL133268.3, CARMIL1, TRIM38, LINC02980, H3C1, H4C1, H4C2, H2AC6, H2BC4,
ENSG00000291336, H2AC9P, H1-3, BTN3A2, ABT1, ZNF322, H2BC12, POM121L2, ZSCAN16, AL358933.1, ZSCAN16-AS1, ZKSCAN8, ZSCAN9, ZKSCAN4, ZSCAN26, ENSG00000276302, ZSCAN31, ENSG00000289467, ENSG00000290051, ZKSCAN3, ZSCAN23, RN7SL471P, PPP1R11, LINC02569, PPP1R18,
FLOT1, ENSG00000272273, HCG20, DDX39B, DDX39B-AS1, SNORD84, APOM, BAG6, GPANK1, SKIC2, NELFE, BRD2, AL645941.1, VPS52, RPS18, B3GALT4, RGL2, ENSG00000289100, DAXX, BAK1, ITPR3, LEMD2, GRM4, HMGA1, ENSG00000288879,
SMIM29, SMIM29-AS1, NUDT3, RPS10, RPS10-NUDT3, SPDEF, ANKS1A, TCP11, ZNF76, PPARD, RPL10A, TEAD3, FKBP5, ARMC12, ENSG00000232909, LHFPL5, SRPK1, MAPK13, CDKN1A, DINOL, PPIL1, C6orf89, BTBD9, LRFN2, NFYA,
FOXP4, FOXP4-AS1, MDFI, TFEB, PGC, ENSG00000124593, PRICKLE4, BYSL, MED20, ENSG00000288721, CCND3, TAF8, C6orf132, MRPS10, TRERF1, UBR2, TBCC, RPL7L1, PEX39, CNPY3, ENSG00000287825, KLHDC3, MEA1, RRP36, CUL7,
PTK7, ZNF318, ENSG00000287055, ABCC10, YIPF3, POLR1C, MRPS18A, EXOSC8P1, VEGFA, AL136131.3, ENSG00000231881, SLC29A1, HSP90AB1, SLC35B2, NFKBIE, AARS2, ENSG00000286417, SUPT3H, CLIC5, CENPQ, MMUT, CRISP3, EFHC1, TRAM2, TRAM2-AS1,
TMEM14A, CILK1, FBXO9, LOC128031835, ELOVL5, GCLC, LRRC1, LRRC1-DT, DST, ENSG00000231441, BEND6, KIAA1586, ZNF451, PTP4A1, AL135905.1, LOC128125822, PHF3, SCAT8, LMBRD1, SMAP1, B3GAT2, KCNQ5, KHDC1, KHDC1-AS1, ENSG00000243501,
SLC17A5, COL12A1, COX7A2, CDC50A, TMEM30A-DT, IRAK1BP1, PHIP, AL356776.2, HMGN3, HMGN3-AS1, TTK, TENT5A, DOP1A, PGM3, RWDD2A, CYB5R4, SYNCRIP, ENSG00000271793, ENSG00000111850, SLC35A1, RN7SL183P, RNGTT, ENSG00000280277, ENSG00000289931, PNRC1,
PNRC1-DT, SRSF12, RRAGD, LYRM2, MDN1, MANEA, MANEA-DT, UFL1, ENSG00000233797, GPR63, KLHL32, MMS22L, MIR2113HG, FBXL4, FAXC, PNISR, ENSG00000228506, TSTD3P, CCNC, ASCC3, ENSG00000260000, POPDC1, POPDC1-AS1, POPDC3, PREP,
ENSG00000286084, ATG5, CRYBG1, AL356859.1, MTRES1, BEND3, PDSS2, OSTM1, AFG1L, FOXO3, SMPD2, PPIL6, MICAL1, ZBTB24, ZBTB24-DT, FIG4, AK9, ENSG00000286691, WASF1, CDC40, CDK19, GTF3C6, RPF2, SLC60A2, SLC60A2-DT,
REV3L, TRAF3IP2-AS1, LAMA4, LOC105377953, LINC02541, FO393415.3, LINC02880, ENSG00000228624, NT5DC1, LOC124901385, TSPYL1, RWDD1, ENSG00000289304, ZUP1, RFX6, ROS1, DCBLD1, NUS1, ENSG00000289372, CEP85L, MCM9, AL137009.1, SERINC1, PKIB, ENSG00000279114,
SMPDL3A, TPD52L1, HDDC2, HEY2, HEY2-AS1, NCOA7, TRMT11, ECHDC1, LAMA2, AKAP7, MED23, ENPP3, SLC18B1, SGK1, MYB, MTFR2, BCLAF1, LOC124901408, MAP7, MAP7-AS1, MAP3K5, PEX7, SLC35D3, PERP, ARFGEF3,
HEBP2, ENSG00000215878, LOC124900217, CCDC28A, CCDC28A-AS1, REPS1, ABRACL, HECA, CITED2, VTA1, NMBR, ADGRG6, HIVEP2, ENSG00000232618, AIG1, ENSG00000229017, PEX3, ADAT2, RNA5SP221, FUCA2, PHACTR2, LTV1, SF3B5, STX11, UTRN,
EPM2A, AL023806.1, STXBP5-AS1, STXBP5, SASH1, UST, TAB2, KATNA1, LATS1, LOC645967, PCMT1, LRP11, RAET1E-AS1, RAET1E, ENSG00000285991, ULBP1, RAET1K, MTHFD1L, AKAP12, ENSG00000223039, FBXO5, AL080276.2, RPL31P29, SCAF8, TFB1M,
ENSG00000220347, AL355297.2, MIR4466, TMEM242, ENSG00000271040, ZDHHC14, AL117344.2, SNX9, SERAC1, GTF2H5, SRP72P2, TMEM181, DYNLT1, EZR, AL627422.2, LINC02901, RSPH3, TAGAP-AS1, ACAT2, SOD2-OT1, SOD2, MRPL18, TCP1, IGF2R, LPAL2,
MAP3K4, MAP3K4-AS1, PACRG, PRKN, Z97205.2, SFT2D1, LOC100289495, MPC1, ENSG00000261420, RPS6KA2, RNASET2, ENSG00000249141, CEP43, Z94721.1, MIR3939, ENSG00000272980, Z94721.3, ENSG00000289838, AFDN, LINC01558, AL136129.1, PHF10, ERMARD, DYNLT2, AL596442.4,
PDCD2, LOC105375118, LOC442497, PDGFA, DNAAF5, PRKAR1B, GET4, ZFAND2A, ZFAND2A-DT, MAFK, TMEM184A, PSMG3, PSMG3-AS1, ELFN1-AS1, EIF3B, LFNG, BRAT1, TTYH3, AMZ1, AC072054.1, FOXK1, AP5Z1, WIPI2, TNRC18, AC092171.4,
ENSG00000290091, LINC02983, FBXL18, AC006483.2, ENSG00000235944, ENSG00000291099, EIF2AK1, AC004895.1, USP42, ZNF316, ZNF12, ENSG00000290835, LOC107986763, MIOS, ENSG00000272894, RPA3, UMAD1, ENSG00000283549, GLCCI1, ICA1, ENSG00000229970, ENSG00000244239, COXFA4, AC007029.1, TMEM106B,
ANKMY2, BZW2, AGR2, LOC105375170, AHR, LOC101927609, ENSG00000283321, SP4, ENSG00000290069, RAPGEF5, SNHG26, NUP42, TRA2A, CCDC126, FAM221A, AC006026.3, ENSG00000288962, CBX3, HOXA7, HOXA11, HOXA11-AS, ENSG00000273961, ENSG00000224322, TAX1BP1, TAX1BP1-AS1,
JAZF1, ENSG00000234336, CPVL, CHN2, AC004593.2, ENSG00000235669, PRR15, ENSG00000223813, ENSG00000227014, FKBP14, ZNRF2, NOD1, GGCT, ENSG00000281039, MINDY4, ENSG00000237004, FKBP9, BBS9, RP9, ENSG00000228015, DPY19L1, ENSG00000287249, HERPUD2, HERPUD2-AS1, ANLN,
MATCAP2, ELMO1, ENSG00000231916, VPS41, YAE1-DT, YAE1, RALA, AC004837.4, MPLKIP, SUGCT, GLI3, C7orf25, BLVRA, URGCP, URGCP-MRPS24, MIR6838, POLM, YKT6, DDX56, TMED4, AC004938.2, OGDH, ZMIZ2, PPIA, CCM2,
ADCY1, IGFBP3, AC004870.4, LINC03211, TNS3, LINC01447, UPP1, GRB10, COBL, ENSG00000218586, EGFR, ENSG00000280890, LANCL2, VOPP1, NIPSNAP2, CCT6A, PSPH, SUMF2, PHKG1, CHCHD2, ENSG00000227910, ENSG00000287588, ZNF736, BNIP3P11, ERV3-1,
ENSG00000239985, CCT6A3P, CCT6P1, LINC03006, CCT6A2P, ASL, CRCP, ENSG00000290090, LINC00174, LINC03011, ENSG00000289015, RABGEF1, AC027644.3, AUTS2, TYW1B, BAZ1B, ABHD11, CLDN4, LIMK1, CLIP2, ENSG00000287815, AC211433.2, ENSG00000279005, GTF2I, RCC1L,
ENSG00000242073, POM121C, PMS2P3, HIP1, POR, MIR4651, TMEM120A, RNU6-863P, ENSG00000290729, HSPB1, ENSG00000289059, GSAP, ENSG00000273341, RSBN1L, APTR, MAGI2-AS3, AC003988.1, SEMA3A, SEMA3D, TMEM243, SRI, AC003991.1, STEAP4, ENSG00000105793, ENSG00000280440,
CLDN12, ENSG00000273299, AC002456.1, FZD1, MTERF1, LOC112267986, AKAP9, PEX1, RBM48, VPS50, GNG11, CASD1, SLC25A13, SEM1, SDHAF3, CCZ1P1, ENSG00000284707, LMTK2, BHLHA15, TECPR1, BAIAP2L1, PTCD1, CPSF4, ZKSCAN5, ZBED8L,
TRIM4, GJC3, AC004522.3, ZKSCAN1, ZSCAN21, ZNF3, COPS6, MBLAC1, AC073842.2, GAL3ST4, PMS2P1, ENSG00000272752, ENSG00000290682, AC092849.2, TSC22D4, ENSG00000289760, NYAP1, AC092849.3, ENSG00000184414, ENSG00000289886, MOSPD3, GNB2, POP7, SLC12A9, SLC12A9-AS1,
UFSP1, AC254629.1, MUC12-AS1, IFT22, ENSG00000280004, SH2B2, ORAI2, FBXL13, ARMC10, NAPEPLD, PMPCB, DNAJC2, PSMC2, ENSG00000235354, SRPK2, RINT1, SYPL1, NAMPT, NAMPT-AS1, AC005050.3, HBP1, BCAP29, AC004839.2, PNPLA8, DNAJB9,
THAP5, DOCK4, ZNF277, TMEM168, SAMTOR, ENSG00000287829, LSM8, KCND2, TSPAN12, ING3, FEZF1, FEZF1-AS1, TMEM229A, AC006148.1, ZNF800, SND1, ENSG00000240790, RBM28, RNU7-27P, RNU7-54P, METTL2B, CALU, CCDC136, ATP6V1F, FLNC-AS1,
IRF5, TSPAN33, AHCYL2, NRF1, AC078846.1, LOC105375501, ENSG00000290319, ZC3HC1, TMEM209, SSMEM1, COPG2, AC234644.2, LINC00513, MKLN1, MKLN1-AS, SLC35B4, AGBL3, STMP1, AC015987.1, MTPN, RN7SKP223, TRIM24, KIAA1549, ZC3HAV1L, ZC3HAV1,
IFT56, AC083880.1, TBXAS1, HIPK2, PARP12, KDM7A, KDM7A-DT, SLC37A3, RAB19, DENND2A, ENSG00000285904, ADCK2, TMEM178B, GSTK1, CASP2, ENSG00000231840, FAM131B, MIR6892, EPHA1, EPHA1-AS1, TCAF1, CUL1, AC005229.4, PDIA4, ZNF786,
ZNF282, ZNF783, ENSG00000244560, LOC155060, ZNF777, ZNF746, ZNF767P, KRABD3, SSPOP, ZNF862, ATP6V0E2, ATP6V0E2-AS1, ACTR3C, LRRC61, ENSG00000188707, REPIN1, LOC728743, KCNH2, CDK5, SLC4A2, TMUB1, AGAP3, CHPF2, SMARCD3, ENSG00000241456,
PRKAG2, ENSG00000239911, XRCC2, ACTR3B, ENSG00000289146, RNF32, RNF32-DT, NOM1, MNX1, ENSG00000243479, UBE3C, DNAJB6, LINC01022, MIR5707, NCAPG2, ESYT2, ZNF596, ENSG00000223508, AC004908.2, ENSG00000288985, FBXO25, TDRP, MCPH1, MCPH1-DT, AF287957.1,
AGPAT5, ENSG00000249898, LOC124901872, FAM86B3P, CLDN23, MFHAS1, ERI1, TNKS, FDFT1, AC069185.1, LONRF1, ENSG00000253257, PCM1, PSD3, SH2D4A, CSGALNACT1, FHIP2B, HR, HRURF, BMP1, POLR3D, MIR320A, C8orf58, BIN3, RHOBTB2,
NKX3-1, MIR6876, PPP2R2A, BNIP3L, SDAD1P1, DPYSL2, CCDC25, RNU6-1276P, ELP3, EXTL3, EXTL3-AS1, INTS9, HMBOX1, KIF13B, ENSG00000285601, AC084262.1, LOC107986935, LINC00589, LINC02099, LEPROTL1, ENSG00000289334, POFUT3, MAK16, ZNF703, BRF2,
DDHD2, AC084024.4, PLPP5, NSD3, AC087623.2, PLEKHA2, GOLGA7, GPAT4, ENSG00000253133, KAT6A, RNF170, HOOK3, MIR4469, POMK, HGSNAT, ENSG00000276685, SPIDR, AC024451.4, CEBPD, MCM4, PRKDC, UBE2V2, SNTG1, AC064807.2, RB1CC1,
ENSG00000288818, LINC02984, ATP6V1H, LYPLA1, RNU6ATAC32P, LYN, CHCHD7, PLAG1, BPNT2, LINC01602, SDCBP, CA8, RAB2A, ENSG00000251396, CHD7, ASPH, MIR4470, TTPA, YTHDF3, ENSG00000270673, MTFR1, DNAJC5B, AC084082.1, ENSG00000285655, VCPIP1,
C8orf44-SGK3, SGK3, ENSG00000245910, CSPP1, COPS5, ARFGEF1, ARFGEF1-DT, NCOA2, TRAM1, LACTB2-AS1, LACTB2, XKR9, ENSG00000285579, AC104012.1, TERF1, RDH10, RPL7, ENSG00000254105, STAU2, ELOC, JPH1, GDAP1, AC103952.1, ZC2HC1A, ENSG00000286675,
HEY1, LINC01607, LOC124901966, MRPS28, TPD52, RPS5P5, ZBTB10, AC009812.1, ZFAND1, CHMP4C, SNX16, LINC02235, LRRCC1, E2F5, ENSG00000260493, RBIS, CA13, ENSG00000258256, CA2, ENSG00000253549, WWP1, WWP1-AS1, AC037450.1, RPSAP74, RIPK2,
PARAIL, OTUD6B, OTUD6B-AS1, FLJ46284, TRIQK, TMEM67, ENSG00000261437, ESRP1, INTS8, NDUFAF6, CCNE2, TP53INP1, CFAP418, CFAP418-AS1, MTERF3, PTDSS1, CPQ, MTDH, AP002982.2, LAPTM4B, MATN2, RPL30, ENSG00000288752, ERICH5, POP1,
RIDA, STK3, VPS13B, VPS13B-DT, POLR2K, RNF19A, PABPC1, ENSG00000253395, ZNF706, NACA4P, AP001208.1, GRHL2, GRHL2-DT, ENSG00000289048, RRM2B, ENSG00000246263, ENSG00000253633, ENSG00000250684, ENSG00000253669, AZIN1, ENSG00000253320, ENSG00000289653, ATP6V1C1, AP003550.1, FZD6,
LOC105369147, CTHRC1, ENSG00000251003, ENSG00000253582, NUDCD1, ENY2, EBAG9, EBAG9UORF, SYBU, ENSG00000248050, EIF3H, UTP23, RAD21, RAD21-AS1, MIR3610, MED30, SAMD12, ENSG00000281641, TNFRSF11B, TAF2, AP005717.2, MTBP, MRPL13, AC108136.1, ZHX2,
ENSG00000272384, DERL1, SACK1A, ENSG00000253258, C8orf76, ATAD2, NTAQ1, FAM91A1, TMEM65, RNF139, RNF139-DT, SQLE, SQLE-DT, NSMCE2, WASHC5, TRIB1, LINC02964, LRATD2, ENSG00000253438, POU5F1B, MYC, CASC11, PVT1, CYRIB, ENSG00000253720,
LOC124902026, EFR3A, PHF20L1, RPL21P78, ENSG00000283197, ENSG00000289050, ST3GAL1, ENSG00000261220, ZFAT, AC083843.2, ENSG00000289405, LINC01591, KHDRBS3, AC040914.1, TRAPPC9, CHRAC1, AGO2, ENSG00000280303, DENND3, DENND3-AS1, SLC45A4, TSNARE1, AC134682.1, JRK, PSCA,
AC108002.1, LYNX1, LYNX1-SLURP2, ENSG00000291308, ZFP41, ENSG00000264668, GLI4, ZNF696, ENSG00000272172, TOP1MT, RHPN1, RHPN1-AS1, GFUS, ENSG00000181135, EPPK1, PARP10, GRINA, HGH1, MROH1, HSF1, BOP1, VPS28, SLC33A2, RECQL4, LRRC14,
LRRC24, C8orf82, ZNF251, RPL8, MIR6850, ZNF517, ZNF16, ZNF252P-AS1, ZNF252P, C8orf33, KANK1, DMRT2, VLDLR, VLDLR-AS1, AL137071.1, CDC37L1, CDC37L1-DT, AK3, AL353151.2, JAK2, RIC1, INCR1, ERMP1, UHRF2, MAHAC,
KDM4C, LURAP1L-AS1, AL161449.2, MPDZ, AL162386.2, NFIB, TTC39B, SNAPC3, CCDC171, HAUS6, ACER2, AL391834.3, FOCAD-AS1, KLHL9, CDKN2A, CDKN2B-AS1, AL449423.1, TUSC1, AL451137.2, RIGI, TOPORS, TZMP1, ENSG00000288684, NDUFB6, DNAJA1,
APTX, SMU1, B4GALT1, B4GALT1-AS1, CHMP5, BAG1, NFX1, AQP3, NOL6, ANKRD18B, UBAP2, ENSG00000288949, DCAF12, NUDT2, KIF24, DNAI1, FAM219A, RPP25L, SIGMAR1, LOC730098, AL162231.2, ENSG00000261215, ENSG00000288583, VCP, PIGO,
PIGO-AS1, STOML2, UNC13B, ENSG00000288586, TESK1, LOC101926948, ARHGEF39, AL133410.2, AL133410.1, SPAG8, TMEM8B, HINT2, GLIPR2, CLTA, RNF38, MELK, LOC105376030, AL512604.3, EBLN3P, ZCCHC7, LOC105376034, POLR1E, TOMM5, ENSG00000256966, TRMT10B,
EXOSC3, ENSG00000291061, RNA5SP283, LINC01410, AL512625.3, ADGRF5P1, ENSG00000232815, FXN, ENSG00000285130, PTAR1, SMC5, ENSG00000268364, ZFAND5, ENSG00000288865, RORB, TRPM6, C9orf40, ENSG00000203321, NMRK1, OSTF1, GCNT1, VPS13A, VPS13A-AS1, GNAQ, RNU6-1035P,
RASEF, AL499602.1, FRMD3-AS1, IDNK, UBQLN1, UBQLN1-AS1, KIF27, QNG1, HNRNPK, GOLM1, ISCA1, GAS1, GAS1RR, LINC02872, LOC112268032, DAPK1, CDK20, SEMA4D, SYK, ENSG00000289123, PRSS47P, CENPP, NOL8, BICD2, ANKRD19P,
LOC101929748, ENSG00000288271, CARD19, LOC101927993, FAM120A, FAM120AOS, ENSG00000289031, PHF2, BARX1, BARX1-DT, PTPDC1, AOPEP, AL157936.1, ENSG00000158169, AL161729.2, AL161729.1, RNU6-1160P, SLC35D2, ZNF367, AL133477.2, HABP4, CDC14B, PRXL2C, TDRD7, AL512590.3,
TRMO, AL499604.1, ANP32B, CORO2A, NR4A3, ERP44, INVS, PGAP4, SLC44A1, FKTN, FKTN-AS1, ELP1, ABITRAM, TMEM245, EPB41L4B, PTPN3, C9orf152, TXN, PTGR1, UGCG, KIAA1958, ENSG00000230185, INIP, ZFP37, FKBP15,
SLC31A1, WDR31, BSPRY, ALAD, ENSG00000227482, WHRN, AL691420.1, TRIM32, ASTN2, TRAF1, RAB14, LOC645482, STOM, LOC102723324, DAB2IP, RBM18, MRRF, PTGS1, PDCL, ZBTB26, LHX2-AS1, PSMB7, NR6A1, ARPC5L, ENSG00000289285,
GOLGA1, ENSG00000229582, PBX3, LMX1B, LMX1B-DT, ZBTB43, ZBTB34, RALGPS1, SLC2A8, TOR2A, CDK9, MIR3960, MIR2861, FPGS, ENG, DPM2, SLC25A25, NAIF1, BBLN, CIZ1, MIR199B, MIR3154, TRUB2, COQ4, URM1,
ODF2, SPTAN1, LOC101929270, DYNC2I2, SET, ENSG00000234705, ZDHHC12, ENSG00000223478, ZER1, TBC1D13, SPOUT1, AL353803.4, LOC124900275, NTMT1, C9orf50, TOR1B, C9orf78, USP20, ENSG00000224988, ENSG00000288956, FNBP1, GPR107, ENSG00000289226, FUBP3, FIBCD1,
AIF1L, NUP214, FAM78A, ENSG00000289000, UCK1, PRRT1B, RAPGEF1, TTF1, BARHL1, AL445645.1, TSC1, GFI1B, MIR548AW, GTF3C5, LOC105376306, SURF1, SURF2, SURF4, STKLD1, REXO4, ADAMTS13, CACFD1, SLC2A6, BRD3OS, OLFM1,
PPP1R26, MRPS2, PIERCE1, NACC2, TMEM250, GPSM1, DKFZP434A062, DNLZ, SNAPC4, NOTCH1, NALT1, MIR4674, AGPAT2, LCN8, ENSG00000273066, ENSG00000272679, RABL6, TRAF2, MIR4479, NPDC1, ENTPD2, AL807752.2, SAPCD2, UAP1L1, DPP7,
LRRC26, MIR3621, TPRN, TMEM203, NDOR1, RNF229, RNF224, NELFB, TOR4A, BX255925.4, NRARP, ENTPD8, PNPLA7, MRPL41, DPH7, ARRDC1, ENSG00000283411, EHMT1, ARRDC1-AS1, MT-ND6, MT-CYB, MT-TE, MT-TT, MT-TP, ARSD,
ENSG00000228459, STS, PUDP, MIR4767, PNPLA4, ENSG00000285679, TBL1X, MSL3, ENSG00000282840, PRPS2, OFD1, TRAPPC2, ZRSR2, CTPS2, SYAP1, TXLNG, RBBP7, SCML1, RAI2, SCML2, PHKA2, ENSG00000286724, SH3KBP1, BCLAF3, RPS6KA3,
MBTPS2, SMS, CYTH1P1, CXorf58, APOO, KLHL15, EIF2S3, LOC124900492, ZFX, ZFX-AS1, POLA1, ENSG00000224339, H2AL3, RPGR, ENSG00000289570, BCOR, ENSG00000288856, ENSG00000235685, CXorf38, RPL19P20, ENSG00000224701, ZNF674-AS1, ZNF674, RP2, UBA1,
CDK16, USP11, ZNF41, ENSG00000196741, TIMP1, UXT, UXT-AS1, ZNF81, ZNF182, SPACA5, WAS, GLOD5, PQBP1, TIMM17B, SLC35A2, PIM2, OTUD5, ENSG00000288908, RNU6-722P, TFE3, CCDC120, ENSG00000280116, PLP2, PRICKLE3, GSPT2,
KANTR, AL591212.1, KDM5C, PHF8, FAM120C, GNL3L, MAGED2, RRAGB, NBDY, SPIN3, SPIN4, LINC01278, MSN, OPHN1, PJA1, NALF2, DGAT2L6, KIF4A, PDZD11, DLG3, SNX12, IL2RG, ENSG00000285171, MED12, GJB1,
NONO, OGT, RPS4X, CITED1, RLIM, UPRT, ABCB7, BRWD3, LOC124905202, SH3BGRL, HMGN5, TSPAN6, TIMM8A, ARMCX5, ARMCX5-GPRASP2, TCEAL8, MORF4L2, ENSG00000231154, SLC25A53, FAM199X, TSC22D3, NCBP2L, NXT2, TMEM164, MIR3978,
ENSG00000270619, WDR44, DOCK11, IL13RA1, PGRMC1, SLC25A5, SLC25A5-AS1, SEPTIN6, ENSG00000279601, RPL39, LOC107985694, RNF113A, NDUFA1, NKAP, ENSG00000282933, CUL4B, MCTS1, ENSG00000179101, THOC2, MEMO1P4, XIAP, ENSG00000237331, RNU6-122P, STAG2, ENSG00000232412,
LOC105373334, ZDHHC9, UTP14A, AIFM1, AL139234.1, ZNF280C, SLC25A14, ENOX2, FIRRE, RAP2C, RAP2C-AS1, MBNL3, GPC4, ZNF449, ZNF75D, MMGT1, SLC9A6, FMR1, FMR1-AS1, ENSG00000274086, EOLA1, ENSG00000241489, EOLA1-DT, EOLA2, EOLA2-DT,
MTM1, MTMR1, VMA21, AF274853.1, CSAG1, MAGEA12, CSAG4, LOC124905237, ENSG00000063587, TREX2, HAUS7, ENSG00000260081, CCNQ, DUSP9, IDH3G, SSR4, ARHGAP4, NAA10, HCFC1, DNASE1L1, TAFAZZIN, UBL4A, SLC10A3, FAM3A, DKC1,
CMC4, BRCC3, MTCP1, RAB39B, VAMP7, RPS4Y1, AC006040.1, TBL1Y, PRKY, ENSG00000289826, DDX3Y, TMSB4Y, ENSG00000290853, TTTY14, TXLNGY, BCORP1, KDM5D, KDM5D-DT, EIF1AY, TTTY10
